# SQSTM1

Organism: Homo sapiens
Source: Harmonizome dataset Pathway Commons Protein-Protein Interactions
Set type: interacting protein
Association: protein-protein associations from low-throughput or high-throughput protein-protein interaction data
Measurement: association by data aggregation

sequestosome 1. This gene encodes a multifunctional protein that binds ubiquitin and regulates activation of the nuclear factor kappa-B (NF-kB) signaling pathway. The protein functions as a scaffolding/adaptor protein in concert with TNF receptor-associated factor 6 to mediate activation of NF-kB in response to upstream signals. Alternatively spliced transcript variants encoding either the same or different isoforms have been identified for this gene. Mutations in this gene result in sporadic and familial Paget disease of bone. [provided by RefSeq, Mar 2009] (NCBI Entrez Gene Database, 8878)

Genes (1759):
ENPP1 PABPC1 TUBA1C ANKFY1 SMURF1 SRSF1 NELFB NKRF TBKBP1 TRIM5 BID PLOD3 KRT10 DCD TRIM50 ILK DKC1 SMURF2 SRSF9 IGHA1 PRKCD ZER1 LIMD1 RBM4 SNRPD3
LDHA AIFM1 SEC24B NIPSNAP2 CAMK2G HNRNPA0 ATP2A2 TBC1D15 UBR5 CHMP2B SMAD3 NFKB1 RALY U2AF1 KRT6C SDC2 LDLRAP1 SNRPD1 RPS6 HSPA1L NOP56 ARAP1 NSUN2 PARP10 LRRC47
OPTN RPL27A SFN GPRC5A IL20RA RPS16 BTAF1 KRT3 STRBP UBE2L3 MYC EIF4G2 PSMC6 RTRAF CSNK2A2 DUT BUB1B TOLLIP MAPKAP1 PRPF4 LANCL1 PPHLN1 MAD2L1 PSMA4 DNAJB6
SRSF10 ATP6V1G2 ERCC3 FOXK1 PSMD10 KBTBD6 RPL7 ELP6 XRN2 FNBP1 HNRNPK APOB IRAK1 PDIA3 STK4 FBL IMPDH2 SHROOM3 ORC3 PTBP1 AZGP1 DDX21 ANP32A HDLBP PSMC4
GULP1 COG5 KTN1 CASP10 HNRNPD UCHL5 PSMB2 HNRNPF PAXIP1 EXOSC6 GANAB C8orf33 MKLN1 CLTCL1 ARHGEF28 HYOU1 RAPGEFL1 MET MRPS14 PRDX4 KRT71 SRSF3 RRS1 MTHFD1L NCOR1
HSP90AB1 LLGL2 BAG5 LSM2 TUT4 DST SF3B2 DSC2 RPL23 RAF1 PPP1R12A EIF3H YLPM1 SDHB PAWR NUAK1 CTNNA1 PELP1 TUBGCP2 UBE3C CUL3 NUP155 MCM7 AKAP8L RB1CC1
RPL6 LGALS7B PKP1 TARDBP NAT10 CHEK1 NELFCD SNRPG RFC2 EWSR1 MMS19 ACAT1 MAT2A HTATSF1 WDR33 ATM YWHAB ILF3 RBM45 AIMP2 PRPF6 PPP2R3A SUB1 FOXK2 MAD1L1
KRT75 IARS1 RPL11 EIF3E SAMHD1 PCM1 STK10 SESN2 TSLIG3A STK33 PABPN1 XPO6 NKAP RNMT CAMK2A SEC23B GNL3 PSMA2 RPL27 NDUFA8 MGRN1 RPS15A DDX47 KRT82 EXOC5
GABARAPL1 RPS6KA3 EIF2S1 NUP88 SLC25A13 LGALS3BP ECPAS AASS E2F1 CTNND1 DDR1 TNFSF10 KRT33B TMOD3 DDB1 CCNL1 ZNF638 DEK AJUBA TRIM41 TWNK TCOF1 MAGED2 SFPQ SUGT1
CEPT1 ALDH1B1 RAPGEF2 FBXO22 RUVBL1 ATP5F1A TANK GYS2 DDX39A QPCT ZYX ZFAND5 DYNC1LI2 MOGS PSMA5 ALDH2 TRIM63 RPS6KA1 BABAM1 SIK3 PARVB PAN2 MCM5 ACIN1 TNK2
CDK3 HSPA1B PPP1CC FLII RRAGC FLNA AFG2B NOM1 RPS24 P4HA1 CIRBP IDH3A EEF1A2 SARS2 RPTOR HSPE1 POLR2A RAB15 IGF2BP3 WDR77 CAMK2D RPSA TIA1 CALU MYO5C
CUL2 P4HB IGKV1-5 IGF2BP2 TUBG1 RPL30 HBS1L EXOSC1 CLTA RAD50 TAGLN2 RPL37A XPNPEP3 SSR4 WBP2 ZC3H4 DYNC1LI1 HNRNPUL1 TCP1 PRKAG1 TBC1D2B SELENBP1 RAD23A CDC27 ATG4B
MSH2 TRIM21 RPL3 GRB2 GDI1 SPECC1 PRKN CAB39L KRT80 HIP1R ZNF281 MORF4L1 RNPS1 S100A16 CDK12 AHSA1 DNAJC10 ACTG1 RPL19 NUMA1 EHD1 XPO5 YME1L1 SART1 APBB1IP
MTAP ALDH3A2 RPS6KA4 TUBB2A BRIX1 PCK1 RAD54L2 ATP5MF MAP1LC3B2 ULK3 PARP4 ETF1 UNC45A DPM1 CHD4 PRMT5 RARA VPS51 MLST8 MAP4 F8 ATR SKP1 ATP1A2 PHB1
CLK3 AHNAK DCAF7 ROCK2 G3BP1 PFN2 CLINT1 ELAVL1 PRDX1 HAT1 EIF2AK2 MAP2K6 H4C6 TEFM RFC1 SRP19 LARP4B MAP2K3 SLC25A3 TGFBR1 SESN1 RNF111 STRAP RPN1 PYGL
INTS13 RARS1 SASS6 RPL24 NFE2L2 PIK3CG BUB3 CKB EZR SRP72 BAG3 PNN PFKM EIF4A1 PRPF40A MTHFD1 MARK2 HACD3 DDX19B MYO15B MYBBP1A NIBAN2 RUVBL2 IGKC NDUFS2
HTT KRT1 HSP90AA1 HSBP1 EEF1D MTDH KRT77 GSDME KEAP1 HNRNPH3 ARF4 RBM39 MYO9B NUDT1 TGM1 AZI2 SLIT2 CBR3 DEPDC7 H2BC21 SRP54 UBE2R2 SLC25A23 RPS20 SLC25A11
PCF11 SMC1A GYG1 HIGD1A SYNCRIP SAP18 PRKCI CFL1 GABARAP WDR11 CUL5 TAOK1 FER RBM34 RFC5 PGAM5 HERC2 RBM14 TRMT61B AP2M1 PAK1 IPO5 SMARCA5 KTI12 NEDD8
GCN1 LGMN RING1 SNRPC COPB1 COPA PDLIM7 GNG12 ARK2N CPSF3 HSPA8 TWF1 RPL17 H1-10 EBNA1BP2 ERCC1 FANCI UBE2M BRD8 EXOC1 KRT18 TPRG1L TRIP13 PFAS SMCHD1
NBR1 BCL2 EIF6 SET RPS4X TIMM13 TRIM28 BZW2 EIF2A COIL HADHB ZC3H18 RPF2 IQGAP2 GUCY2F NACA TFG TOX4 TOP1 IPO9 TUBA3E TUBB BLMH HSP90AB2P LGALS3
ABCD3 ACVR1 KPNA1 ULK2 DDX23 GTF3C1 DNM2 SCYL2 SNRPB2 RAB11FIP5 FLNC TUFM NBN MLKL RBM15 KLHL12 PCMT1 SDAD1 ALDH9A1 PKN1 GET4 NCBP1 F7 RANBP6 KHDRBS1
GSK3A MAPK1 UBD PDHB VRK1 DOK1 COG7 PHGDH NTRK1 THOC1 PARD6B RASSF1 DRG1 PTPN13 LIN7A AP2B1 NCAPD3 TMEM160 AGR2 MED4 GPATCH2 IRS4 ARFGEF2 KRT4 EIF4A3
ABCB7 GM2A CDC23 BLM U2SURP HNRNPM HDAC6 LMNA SUMO3 RNGTT DLD ABHD10 GLG1 SNRPB RPS8 ENO2 STAT5A VTN RPS18 C1QBP RPS6KA6 SRPK1 PIP4K2B TGM3 PSMD1
TUBB4B SNRPA ASPH SRP9 TMA16 ACOT8 MUC2 CTTN TMX1 GRB14 EFCAB14 FBRS RELA PTGES2 SEC24C FYTTD1 AUTS2 TXN GRWD1 FTSJ3 SRPX SERPINB12 RPS2 DHX8 CPSF1
CAPRIN1 RPS9 OLA1 DHX9 SERPINF1 PAK4 NCAPH MYH11 CASP9 PSMC5 SNW1 SERPINB2 FHOD3 EIF3L ELP1 GTF3C2 COPS5 PPT1 EPRS1 KIF4A SYNE3 SEC23A CDK9 TSC22D4 MIF
ADNP CHLSN CCT5 EEA1 KRT31 MSH3 CCNT1 COL8A1 AURKB PLS3 ASAH1 JUP NOP2 BMP2K UTRN CPAP MBD3 BAG6 RIPK1 RPS3 DCP2 HSPA12A CSTA MAP1B BRD2
MAP1LC3C AFG2A LUC7L2 PCNA MAP3K11 UBR2 MAP1S OSBPL8 WDR5 USP7 OFD1 POGZ H1-0 CSTB DNAJC7 PTK2B HNRNPH1 CCT2 GLA RBBP6 GSPT1 ATP5F1B TOP2A GPC4 SQOR
IGLC1 VPS33B MAP1LC3A DDX39B UPF1 RPLP2 SEPTIN7 IPO13 SLC25A6 PRKCA DNAJC13 RPL35A SPTAN1 PPP2R1A SRSF6 AQR HSD17B10 CDC16 HNRNPUL2 SF3B3 MYCBP2 SUPT16H H2AZ2 STUB1 ANXA1
USP39 GABRR1 EIF3A NAP1L4 MAP1A ARAF SSBP1 CHERP TMLHE NDUFS8 PYCARD CDC45 PAICS CTSD TUBB1 RPS6KB1 NOD2 CDK1 HAGHL AP3B1 DAZAP1 POLE INTS1 POFUT2 PRKAA2
IQCB1 PSMD13 PIK3R4 NUDT16L1 TRIM13 PRKDC KMT2D COXFA4 CKAP4 MAZ RPS29 MRPS9 SF3B4 TSG101 GRIA1 PAIP2 RPL18 SH3GLB1 ZNF687 RPL21 CPSF2 RPS28 NUCLEOLIN NSF S100A9
NSMAF AAK1 FLNB ACADM AHCYL1 RACGAP1 MICU1 HPRT1 HSPA9 EPS8L2 NDUFS3 GSK3B NUDT21 NGFR PCBP2 RAD23B ARHGEF2 AGRN HSDL2 PWP1 HNRNPA1 IQGAP3 RAB33B CLIC1 FNIP1
IGHM MTREX PGK1 RPL10L ACACA TPI1 HNRNPA2B1 SERBP1 SRRT ARF1 NSUN5 KRT7 CDC37 EGFR GEMIN5 EIF3D DYNLL1 MAP7D1 WAPL RPS19 SUCLG1 TAGLN KRT78 KPNA2 MAPK3
PPP1CA PACS1 VDAC2 MISP BAZ1A KIF21A RBM22 PPP2R1B LARS1 GSTP1 ALDOA ACTN1 KRT24 FHOD1 GOLGB1 OAT KCNAB2 TXN2 RNF7 SRP14 DDX41 NRP1 TIMM50 SMARCE1 SMC3
NOLC1 NDFIP2 KRT6B KYAT3 CHD7 GMPPA YWHAG DLAT TOE1 PCBP1 PRPF38B YY1 CKAP5 MAP2K2 CAND1 IDH3G NVL SERPINB13 ACTR1A MDN1 CSNK2B AIM2 MAGED1 ATG7 DNM1L
CARM1 RBM12B PABPC4 SMARCC2 LLGL1 PKM PBRM1 RPLP0 INA DDX17 TUBB3 AIMP1 STAG1 PCGF3 RPS27 HUWE1 GPI COPS6 BCKDHA GOLGA2 SEH1L RPS7 ZNF768 HMGB1 ENAH
TRUB1 PEBP1 SLX4 CHMP2A SLC25A5 LIMA1 TNRC6B PIK3CA NT5C3B PIGK RCC2 POF1B PDPK1 KRT85 P3H1 RPL7L1 SNRNP200 RPL13A KRT2 AMBRA1 CIZ1 BECN1 NFKBIA SHMT1 OXSR1
MYH9 RPS6KB2 TTBK2 RPP30 MARK4 AKT1S1 LIMS1 ECH1 FERMT1 TUBA1B ACTN4 FABP5 NIF3L1 KDM1A FAM120A FOLR1 RRP1 RPS5 TSR2 CTSA TECR ILF2 TRA2A DHX15 RPS10
SETX MYO9A NEK9 GAPDH SAP30BP XRCC5 PTPRH CCNB1 MAP3K3 TNPO1 WDR82 EXOC2 RYBP DNAJA1 SERPINB3 XRCC6 DNAJA2 PRMT1 DHX57 SEPTIN9 MATR3 DOCK2 CPNE3 PRKAB2 CSK
UBA5 MOV10 SYK NUDC NKAPD1 KRT8 DMAP1 IKBKB RABGAP1 FAU UBE2N CYLD DIMT1 GRIA2 KRT76 LARP1 PSMC2 RASSF5 PRKAA1 BEND5 CCT7 HLA-H FBXW8 ATP5PO SGPL1
MRPL38 ATG3 STBD1 SRSF11 SMAD4 LAGE3 EXOC7 ACTB TCEAL2 HDAC2 NR2C2 EFTUD2 PTPN14 ZC3HAV1L WDR48 SMARCC1 NPM1 MYO10 EIF3J BCLAF1 ZCCHC8 MCM3 POC1B RNF2 GTF3C3
GSN DSP ANXA4 RIF1 CYP2C8 SERPINA1 NUP37 DDX46 HSD17B4 API5 HIF1A MYD88 MAPK8 QARS SLX4IP PSMD3 CCT6A PFN1 FBXO32 ABCF3 LYAR RCBTB1 DHX36 RPL10A NDC80
METTL13 TRRAP NCOA7 KMT2A TAF15 RBM15B COPG2 H2AC4 CAD EXOSC4 DDX24 BNIP1 CAMK1D PSMB5 DGAT2L7P SDHA PPP2CA PIP PTP4A2 GRSF1 CSNK2A1 THOC2 RAN NSUN4 HELLS
DIAPH3 NDUFA5 DDX3X TGM2 FIP1L1 IQGAP1 PRKAR2A PSMD2 MAP2K5 ALYREF HLA-B SYNPO2 HNRNPH2 CHTOP ABHD16A KRT15 PDXK RRBP1 U2AF2 UNC80 RAE1 PPP2R2B ACTR2 RPL7A DDX27
NCOA5 CAPN5 CALM1 EIF2S2 RRP1B TLN1 TIAL1 GTF2I YAE1 EMILIN3 SUPV3L1 WIZ WDR62 RPS14 ANAPC1 MYL6 GABRR2 PSMB3 FASN ITGB4 WDFY3 RCOR1 NFIC RAD18 S100A8
RBMX NXF1 TNK1 MICU2 RPL13 MEIS2 YAF2 SYMPK GART EEF1G SLC16A1 AAMP KRT73 ETFA EPDR1 ATG16L1 TP53BP1 RPL34 CALR SNRPE ZNF326 SMARCA2 YBX3 AHCY NIPSNAP1
DSC1 STOM ZNF510 ALDOC ACO2 MARK3 SERPINB4 THOC6 DENND3 MCCC2 PRPF19 ENO1 ACER3 EXOSC9 ABCF1 FYCO1 MRPS22 SMAD2 MAP1LC3B EIF2S3 CFLAR DYNC1I2 SNRPF LRPPRC SERPINH1
RNH1 APRT FEN1 RPS3A RPL18A ERCC4 IPO7 TPM2 RDX NCAPG COX11 UPF2 TNFRSF10B KRT6A POLR2B EXOC4 PARS2 PLEC RCN2 ERH GABARAPL2 CDK11B VASP FLCN SNRPD2
HDAC1 TRIM23 ACTBL2 DPP3 ALB ATP5MG VWA8 HNRNPR LRRC40 NR2F6 PRKCSH MRPS34 PSMA6 EIF3F PDCD6IP EEF1B2 PIP4K2C APOBEC3B TAF9 SEC24A RELN TBL1XR1 CLPB H1-2 BZW1
TUBA1A NCAPD2 CCN1 ERBB2 RAB1A SRSF4 MARK1 USP48 ULK1 DOCK1 PLOD1 VCP PURA TKT RPL23A LYZ ASPRV1 RPL22 PARP12 GNA14 CAPZA1 RPS26 PRKACA AGO3 MRPS11
PSMB4 RBM17 FUS SLC25A1 DOCK7 SNRNP40 VAMP8 TXNL1 CLP1 PARD6G DDX1 AP1B1 CAVIN1 SPR KARS1 SMN2 FTO CCDC59 EEFSEC MAX COPE MAPT RPS17 SPRED2 YWHAE
FAS AURKA ARG1 CSTF3 UBE2Q1 CORO1C SMARCB1 PCGF5 EIF3C DIAPH1 PEF1 RAI14 SNRNP70 CPSF7 DNAJA3 TRAP1 CCT4 CRNN TUBA4A POLR2E ACTA2 CRKL TRIP12 NAP1L1 PPL
CAPZB SACK1H CASP8 ATG5 STXBP1 PIP4K2A BMPR1B SMAD1 ZNF121 PFKP DARS1 GTF3C4 NUP133 NCOR2 SRSF7 MPP2 TP53 RBM3 BCAP31 DSG1 PI4K2A WDR18 HNRNPCL1 SHOC2 NCF4
RPLP1 DNAAF4 TF OTUD7B MCMBP TRIM45 PSMB1 HRNR GEMIN4 KRT14 UBC RFC3 ARHGEF1 THRAP3 KPNA4 PKP3 CHAF1A EXOC3 RBM28 DPF2 DDX19A PSMA1 PUM2 GPC6 CALCOCO2
RANGAP1 NUP214 DCAF1 CAMKK2 ARCN1 YTHDF2 TTN DDX52 HSPH1 SMARCAD1 MORF4L2 EPAS1 IKBKG CBFB BLOC1S5 PSMA3 ANXA6 TAF12 HNRNPA3 TAF1 MTPN DIDO1 HSPD1 RO60 MDH2
SAFB2 RANBP2 SOD1 SIK2 NDRG1 IRF8 RPL38 POLR1A SNRPA1 LRRC15 MLEC DES PTGDS PPA1 IK GATAD2A PLRG1 NONO RPS21 NACC1 PDIA4 INTS12 ASS1 UBL4A IGF2BP1
TRAF6 CCT8 ELOC RPL5 CTPS1 NEDD4 HSD17B3 COPS3 CHTF18 DDOST CDKN2AIP EXOSC3 DDX20 NEK1 RPL31 ORC2 CAPG PSPC1 HADHA AGL LETM2 TENM3 EIF5A2 ARID1A SLC25A12
DDX42 MVP KCNH2 RSL1D1 RPL15 MAP2K7 WDR45B RRAGB SERPINB5 POLR1C FADD RBMXL2 BCL7C SEC31B LCK PDIA6 CAV1 CPSF6 LRWD1 HEBP1 KRT16 EIF4ENIF1 IGHG2 ACTL6A ARF5
PRKAR1A CUL1 MYO1C PRDX2 IPO4 PPIA FKBP4 UBA52 PSMD12 DLST IL1B FANCD2 EP400 TRIM55 ETV6 LAMB2 CDK11A ERC1 SND1 MTOR SURF4 SMC4 BCR FUNDC1 FLG2
ACOX1 TUBA3C ANK2 AGO1 XPO1 SEC61A1 RBM10 TPM1 PLK1 H1-1 PELO ACTG2 RPL37 GNAI2 TSR1 EXOSC10 CNOT1 STIP1 PPP3CB RAB3GAP2 LTV1 AKAP8 RPL4 BCL2L2-PABPN1 STAP2
KRT9 ATG4A MBP NIP7 RAD21 PRDX3 EIF5A GLO1 LGALS4 HSP90AA2P FBRSL1 STK3 BAG4 ANLN CFTR PRPF8 EHD4 POLD1 COPB2 CBS KPNB1 KIF2C DHX30 NQO2 TTC27
CHD8 CHD3 RANBP9 MAPK14 MALT1 ZNF207 EEF1A1 PDE4A MTA2 COA6 PIM1 IDS KRT17 NTRK2 RPL8 ATG2A ATP5F1C RPN2 SF3A3 EIF3B TEX10 ABCC3 FLG BPTF GYS1
YWHAQ CSRP2 MASP1 KRT19 TECPR2 PSMC1 PSMD11 RPS13 DCTN2 GCDH PSMD4 DYNC1H1 KPNA3 NDUFS1 RPS25 CANX CUTA GAK PPP6C KIF27 KRT27 CUL9 PSMA7 DDX5 GMPS
NIPBL SH3GLB2 HNRNPU MELK ELOB HNRNPAB EIF4G1 GTPBP4 EIF5B NR2F2 HSPA7 HNRNPC HP1BP3 SNRNP27 EEF2 TMED9 PSME3 PKN2 GGH HSPA6 CALML5 GATAD2B SF3A1 CEP78 HP
PRRC2C IQSEC1 SRRM2 RAB3GAP1 DOK7 CDSN COPG1 SMARCA4 HLTF PLPP2 HIRIP3 NUP210 GAR1 RPL12 PICALM NUP42 PGAM2 DSG4 CAT GARS1 POC1A SRP68 RAB7A CYP4Z2P S100A11
YWHAZ HSPA4L KIF11 CDK4 SRSF2 CHD1L KBTBD7 RPS12 FUBP1 FBXW11 CLTC TNFRSF10A TMSB4X FBXW7 G3BP2 RPL28 EPPK1 IRGQ MARS1 HSP90B1 PSMC3 RIOK1 CDC5L SSB NUP153
NOC3L TMC1 SARS1 YBX1 TMED2 HSPA5 RPS27A SPTLC1 SLK MMP2 INTS3 IDH3B HSPA4 MYO1B HSPB1 RACK1 KRT13 RPL14 PRKAB1 VARS1 CTSB SMARCD1 ATP1A1 RPL10 CSE1L
PHB2 EIF3I SAFB PUF60 GMDS CDC73 PRPF39 NME1 PSME4 NUP50 GFAP ANXA7 CNN3 PRH2 KHSRP IKBKE DCTN1 RPS11 H2BC13 RBBP5 TUBGCP3 FCGBP HIRA NTRK3 VSIG8
SF3B1 SAV1 RTCB CCT3 PRKAG2 RPL36 EDEM1 RBM4B SH3KBP1 SNUPN SPTBN1 ALDH18A1 RBBP4 BUB1 TNIK PARVA MSH6 KLB SNCA TIMM44 PCBD1 CALML3 RPL26L1 TMED10 XPOT
GRIA3 VIM ARL1 YBEY MLH1 UBB EXOSC2 SRRM1 DVL2 PDCD6 HNRNPDL AP2A1 DAZAP2 RPTN CPSF4 PRPH YTHDC2 NUF2 XRN1 TTK CHUK DIP2B TBK1 NEFM SRSF5
PMS2 RAB39A C18orf32 ANXA2 TMPO HACL2 RPS23 HASPIN PRDX6 FAM91A1 CCNL2 STAU1 KRT5 KRT35 TRMT1L LONP1 MRE11 ATRX DNAJB1 HNRNPL KIFBP RBBP7 TPR SMC2 AHCYL2
AGO2 BCAS2 EIF3G RFC4 UBE2O DAP3 EGLN3 AMPD1 PRKCZ

Link: http://www.ncbi.nlm.nih.gov/gene/8878
